GO term: endothelial microparticle
Species: Rattus norvegicus
Database: Gene Ontology annotations
Description: A blood microparticle that is derived from, and contains membrane receptors as well as other proteins characteristic of, an endothelial cell.
Identifier: GO:0072563
Parent terms: is a blood microparticle
Aspect: cellular component
Evidence codes: ISO sequence orthology

Genes annotated directly: located in, ISO (4):
- Anxa5 (annexin A5)
- Eng (endoglin)
- Mir503 (microRNA 503)
- Mir503-2 (microRNA mir-503-2)
